GO term: canonical Wnt signaling pathway
Species: Mus musculus
Database: Gene Ontology annotations
Description: A type of Wnt signaling pathway in which Wnt binding to its receptor on the surface of a target cell results in the by propagation of the molecular signals via beta-catenin, and end with a change in transcription of target genes. In this pathway, the activated receptor signals via downstream effectors that result in the inhibition of beta-catenin phosphorylation, thereby preventing degradation of beta-catenin. Stabilized beta-catenin can then accumulate and travel to the nucleus to trigger changes in transcription of target genes.
Identifier: GO:0060070
Synonyms: canonical Wnt receptor signaling pathway; canonical Wnt-activated signaling pathway; Wnt receptor signaling pathway through beta-catenin; Wnt receptor signaling pathway via beta-catenin; Wnt receptor signalling pathway through beta-catenin
Parent terms: is a Wnt signaling pathway
Child terms with annotated genes: beta-catenin destruction complex disassembly (1)
Aspect: biological process
Evidence codes: IBA biological aspect of ancestor; IDA direct assay; IEA electronic annotation; IGI genetic interaction; IMP mutant phenotype; ISO sequence orthology; ISS sequence or structural similarity; NAS non-traceable author statement; TAS traceable author statement

Genes annotated directly (62):
- Abcg2 (ATP binding cassette subfamily G member 2 (Junior blood group)): acts upstream of or within, IDA PMID:28463231
- Apc (APC, WNT signaling pathway regulator): acts upstream of or within, IMP (occurs in epiblast) PMID:16887818; IGI with Myc (part of positive regulation of apoptotic process) PMID:17377531; IGI with Myc (part of negative regulation of apoptotic process) PMID:17377531
- Axin1 (axin 1): acts upstream of or within, IDA PMID:10937998; IMP PMID:19075000 | involved in, IDA PMID:19107203
- Bcl9 (B cell CLL/lymphoma 9): acts upstream of or within, IGI with Bcl9l (occurs in skeletal muscle myoblast) PMID:19699733; IGI with Wnt3a (occurs in skeletal muscle myoblast) PMID:19699733 | involved in, IEA; IBA
- Bcl9l (B cell CLL/lymphoma 9-like): acts upstream of or within, IGI with Bcl9 PMID:19699733; IGI with Wnt3a PMID:19699733 | involved in, IEA; IBA
- Col6a1 (collagen, type VI, alpha 1): acts upstream of or within, IMP PMID:25989472
- Csnk1e (casein kinase 1, epsilon): involved in, IEA
- Ctnnb1 (catenin beta 1): acts upstream of or within, IDA PMID:12235125; IDA PMID:12464179; IDA PMID:12717450; IDA (occurs in osteoblast) PMID:15781477; 9 more | involved in, IDA PMID:12408825; IDA (positively regulates transcription by RNA polymerase II) PMID:15314168; IDA PMID:16936075; IMP (part of midbrain dopaminergic neuron differentiation) PMID:19122665; 9 more
- Disc1 (disrupted in schizophrenia 1): involved in, IMP PMID:20624590
- Dixdc1 (DIX domain containing 1): involved in, IMP PMID:20624590; ISS; IBA; IEA; 1 more
- Dkkl1 (dickkopf-like 1): acts upstream of or within, IDA PMID:29715368
- Dvl1 (dishevelled segment polarity protein 1): involved in, IGI with Wnt3a PMID:10409711; TAS PMID:11113207; IMP PMID:11742004; IDA PMID:14648878; 11 more
- Dvl2 (dishevelled segment polarity protein 2): acts upstream of or within, IGI with Csnk1e PMID:17606995 | involved in, IGI with Wnt3a PMID:10409711; IDA (part of canonical Wnt signaling pathway; occurs in dopaminergic neuron) PMID:17027228; IDA PMID:17244647; IMP PMID:18093802; 9 more
- Dvl3 (dishevelled segment polarity protein 3): involved in, IDA (part of canonical Wnt signaling pathway; occurs in dopaminergic neuron) PMID:17027228; IDA PMID:17244647; IMP PMID:18093802; IBA; 2 more
- Edn1 (endothelin 1): involved in, IDA PMID:24722437
- Ednra (endothelin receptor type A): involved in, IGI with Ednrb PMID:24722437
- Ednrb (endothelin receptor type B): involved in, IGI with Ednra PMID:24722437
- Ext1 (exostosin glycosyltransferase 1): acts upstream of or within, IMP (part of cell fate commitment; occurs in chondrocyte) PMID:29545125
- Foxd1 (forkhead box D1): involved in, IMP PMID:32868762
- Frat2 (frequently rearranged in advanced T cell lymphomas 2): involved in, ISS
- Fzd1 (frizzled class receptor 1): acts upstream of or within, IMP PMID:15143170; IGI with Lrp5 PMID:15923619; IGI with Fzd10 PMID:15923619; IGI with Wnt7a PMID:15923619 | involved in, IMP (occurs in midbrain dopaminergic neuron; part of astrocyte-dopaminergic neuron signaling) PMID:21752258; IBA; ISO; IEA
- Fzd2 (frizzled class receptor 2): involved in, IBA; ISO; IEA
- Fzd4 (frizzled class receptor 4): acts upstream of or within, IGI with Wnt3a PMID:16115200; IGI with Wnt7b (occurs in eye) PMID:16163358; IGI with Wnt7b (occurs in capillary) PMID:16163358 | involved in, IGI with Wnt3a PMID:19001373; IBA; IEA; ISO
- Fzd5 (frizzled class receptor 5): involved in, IMP PMID:11265645; IMP (occurs in trophoblast cell; occurs in chondrocranium cartilage condensation) PMID:23610556; ISS; IBA; 2 more
- Fzd7 (frizzled class receptor 7): acts upstream of or within, IMP PMID:11265645 | involved in, IGI with Wnt3a PMID:19001373; IBA; ISO
- Fzd8 (frizzled class receptor 8): acts upstream of or within, IMP PMID:11265645; IMP PMID:15064719; IMP PMID:15143170; IGI with Wnt3a PMID:16115200; 1 more | involved in, IBA; IEA; ISO
- Gata3 (GATA binding protein 3): involved in, IMP (part of metanephros development) PMID:19112489
- Gsk3b (glycogen synthase kinase 3 beta): acts upstream of or within, IDA PMID:15282335; IGI with Macf1 PMID:16815997 | involved in, IEA; ISS; ISO
- Hesx1 (homeobox gene expressed in ES cells): acts upstream of or within negative effect, IMP PMID:17360769
- Klf4 (Kruppel-like transcription factor 4 (gut)): involved in, IMP (occurs in embryonic stem cell) PMID:22723415
- Lef1 (lymphoid enhancer binding factor 1): involved in, IGI with Wnt3a (occurs in pro-B cell) PMID:10933391; IMP (occurs in glandular secretory epithelial cell; occurs in mammary gland epithelium) PMID:16678815; IDA PMID:16936075; IGI with Tcf7l2 PMID:17699607; 3 more
- Lrp5 (low density lipoprotein receptor-related protein 5): involved in, IDA PMID:11956231; IDA PMID:15143170; IGI with Fzd1 PMID:15923619; IGI with Fzd10 PMID:15923619; 4 more
- Lrp6 (low density lipoprotein receptor-related protein 6): acts upstream of or within, IMP (part of heart development; part of cell differentiation; part of cardiac neural crest cell differentiation involved in heart development; occurs in 3rd branchial arch mesenchyme derived from neural crest) PMID:19705442; IMP (part of positive regulation of cell population proliferation; occurs in outflow tract) PMID:19705442; ISO; ISO PMID:16263759 | involved in, IGI with Wnt3a PMID:11029008; IMP PMID:15064719; IGI with Wnt3a PMID:15143170; IMP (occurs in fibroblast) PMID:15469977; 9 more
- Mir135a-1 (microRNA 135a-1): acts upstream of or within, IMP PMID:27048518
- Mir135a-2 (microRNA 135a-2): acts upstream of or within, IMP PMID:27048518
- Mir135b (microRNA 135b): acts upstream of or within, IMP PMID:27048518
- Ndp (Norrie disease (pseudoglioma) (human)): acts upstream of or within, IDA PMID:29079753; IDA PMID:29715368
- Pygo1 (pygopus 1): involved in, IGI with Pygo2 (occurs in embryo) PMID:17425782; IBA
- Pygo2 (pygopus 2): acts upstream of or within, IMP (occurs in embryo) PMID:17425782 | involved in, IGI with Pygo1 (occurs in embryo) PMID:17425782; IMP PMID:19487454
- Reck (reversion-inducing-cysteine-rich protein with kazal motifs): involved in, IDA PMID:30026314
- Sdc1 (syndecan 1): acts upstream of or within, IMP PMID:14681683
- Sfrp2 (secreted frizzled-related protein 2): involved in, IDA (has input Wnt3a) PMID:20723538; IBA
- Siah1a (siah E3 ubiquitin protein ligase 1A): involved in, IMP PMID:28546513; ISO
- Tcf7 (transcription factor 7, T cell specific): involved in, IDA (part of negative regulation of apoptotic process; occurs in melanocyte) PMID:12235125; IDA PMID:12235125; IBA
- Tcf7l2 (transcription factor 7 like 2, T cell specific, HMG box): involved in, IMP PMID:10937998; IGI with Lef1 PMID:17699607; IDA PMID:9488439; IBA; 1 more
- Tgfb1 (transforming growth factor, beta 1): acts upstream of or within, IDA PMID:29715368
- Tmem98 (transmembrane protein 98): acts upstream of or within, ISS PMID:31961879
- Vps4b (vacuolar protein sorting 4B): acts upstream of or within, IMP PMID:28675177
- Wnt1 (WNT family member 1): acts upstream of or within, IDA PMID:10937998; IDA PMID:11265645; IDA PMID:15064719; IGI with Dkk1 PMID:15143170; 5 more | involved in, IDA PMID:12121999; NAS (part of cell proliferation in midbrain; part of embryonic brain development) PMID:15121182; IDA PMID:15265686; IDA PMID:17239604; 6 more
- Wnt10b (WNT family member 10B): acts upstream of or within, IDA PMID:10937998 | involved in, IBA; IEA; ISO
- Wnt11 (WNT family member 11): acts upstream of or within, IDA (occurs in osteoblast) PMID:19213727 | involved in, IBA
- Wnt2 (WNT family member 2): acts upstream of or within, IGI with Wnt2b (occurs in foregut) PMID:19686689; IMP (occurs in atrioventricular canal) PMID:20159597; IDA PMID:9652750 | involved in, IBA; IEA; ISO
- Wnt2b (wingless-type MMTV integration siteWNT): acts upstream of or within, IGI with Wnt2 (occurs in foregut) PMID:19686689 | involved in, IBA; IEA; ISO
- Wnt3 (WNT family member 3): acts upstream of or within, IGI with Dkk1 (occurs in embryo) PMID:18403408 | involved in, IBA; IEA; ISO
- Wnt3a (WNT family member 3A): acts upstream of or within, IDA (occurs in osteoblast) PMID:31222549 | involved in, IGI with Dvl2 PMID:10409711; IGI with Dvl1 PMID:10409711; IDA PMID:10557084; IGI with Lef1 (occurs in pro-B cell) PMID:10933391; 39 more
- Wnt4 (WNT family member 4): acts upstream of or within, IDA PMID:11265645; IGI with Ctnnb1 (occurs in primary oocyte; occurs in ovary) PMID:20454446 | involved in, IDA PMID:15265686; IDA PMID:24681597; ISS; IBA; 2 more
- Wnt5a (WNT family member 5A): acts upstream of or within, IGI with Fzd4 PMID:16602827; IDA PMID:17804636; IMP PMID:17804636 | involved in, IDA PMID:18929644; IDA PMID:24681597; IBA
- Wnt7a (WNT family member 7A): acts upstream of or within, IGI with Wnt7b (occurs in central nervous system) PMID:19023080 | involved in, IDA PMID:12937339; IBA; ISO; IEA
- Wnt7b (WNT family member 7B): acts upstream of or within, IGI with Fzd1 PMID:15923619; IGI with Lrp5 PMID:15923619; IGI with Fzd10 PMID:15923619; IGI with Fzd4 (occurs in eye) PMID:16163358; 5 more | involved in, IBA; ISO
- Wnt8b (WNT family member 8B): involved in, IBA; ISO
- Wnt9a (WNT family member 9A): acts upstream of or within, IGI with Ctnnb1 (occurs in chondrocyte; occurs in humerus) PMID:16818445 | involved in, IBA; IEA; ISO
- Wnt9b (WNT family member 9B): acts upstream of or within, IGI with Ctnnb1 (occurs in metanephric mesenchyme) PMID:21350016 | involved in, IBA; IEA; ISO

Genes annotated directly: involved in, IEA; ISO (7):
- Cav1 (caveolin 1, caveolae protein)
- Ep300 (E1A binding protein p300)
- Adgra2 (adhesion G protein-coupled receptor A2)
- Ctnnbip1 (catenin beta interacting protein 1)
- Rab5a (RAB5A, member RAS oncogene family)
- Siah2 (siah E3 ubiquitin protein ligase 2)
- Snai1 (snail family zinc finger 1)

Genes annotated directly: involved in, IBA; IEA; ISO (5):
- Fzd10 (frizzled class receptor 10)
- Wnt8a (WNT family member 8A)
- Wnt10a (WNT family member 10A)
- Fzd3 (frizzled class receptor 3)
- Sfrp1 (secreted frizzled-related protein 1)

Genes annotated directly: involved in, ISO (4):
Peg12, Siah1b, Axin2, Frat1

Genes annotated directly: involved in, IBA (10):
- Frzb (frizzled-related protein)
- Fzd6 (frizzled class receptor 6)
- Fzd9 (frizzled class receptor 9)
- Jup (junction plakoglobin)
- Sfrp4 (secreted frizzled-related protein 4)
- Sfrp5 (secreted frizzled-related sequence protein 5)
- Tcf7l1 (transcription factor 7 like 1 (T cell specific, HMG box))
- Wnt16 (WNT family member 16)
- Wnt5b (WNT family member 5B)
- Wnt6 (WNT family member 6)

Shown not to apply (2):
- Dact1 (dishevelled-binding antagonist of beta-catenin 1): involved in, IMP PMID:20145239
- Ndel1 (nudE neurodevelopment protein 1 like 1): involved in, IMP PMID:20624590

Complexes and other annotated entities (3):
- Nuclear export complex Frat2-Gsk3b: involved in, ISS
- Nuclear export complex Frat3-Gsk3b: involved in, ISS
- beta1-catenin - LEF1 complex: involved in, IDA PMID:16936075

Further genes annotated to more specific terms (1):
Smad7
